Organism: Homo sapiens
Source: DisGeNET, all sources
Class: Congenital Abnormality

Score 0.1 to 0.3 (8):
SRD5A2, CHD7, KIF1A, CELSR2, TFAP2A, DHH, ARL6, EBF3

Score below 0.1, mostly text-mined (24):
- NR5A1 (nuclear receptor subfamily 5 group A member 1)
- AR (androgen receptor)
- AHR (aryl hydrocarbon receptor)
- ATRX (ATRX chromatin remodeler)
- CYP17A1 (cytochrome P450 family 17 subfamily A member 1)
- F2R (coagulation factor II thrombin receptor)
- FGF8 (fibroblast growth factor 8)
- FGFR1 (fibroblast growth factor receptor 1)
- GH1 (growth hormone 1)
- GNRHR (gonadotropin releasing hormone receptor)
- HSD17B3 (hydroxysteroid 17-beta dehydrogenase 3)
- IGF1 (insulin like growth factor 1)
- MECP2 (methyl-CpG binding protein 2)
- BRD2 (bromodomain containing 2)
- SOX2 (SRY-box transcription factor 2)
- NR1I2 (nuclear receptor subfamily 1 group I member 2)
- MAMLD1 (mastermind like domain containing 1)
- AHRR (aryl hydrocarbon receptor repressor)
- PAPPA2 (pappalysin 2)
- SLC52A2 (solute carrier family 52 member 2)
- KISS1R (KISS1 receptor)
- PROKR2 (prokineticin receptor 2)
- PWAR1 (Prader Willi/Angelman region RNA 1)
- MSH4 (mutS homolog 4)

Disease: Micropenis
UMLS: C4551492
